COPII receptor activity
Rattus norvegicus, Gene Ontology annotations

Binding specifically to a substance (cargo) to deliver it to a COPII transport vesicle. Cargo receptors span a membrane (either the plasma membrane or a vesicle membrane), binding simultaneously to cargo molecules and coat adaptors, to efficiently recruit soluble proteins to nascent vesicles.

Identifier: GO:0097020
Parent terms: is a cargo receptor activity
Aspect: molecular function
Evidence codes: IBA biological aspect of ancestor; IEA electronic annotation; ISO sequence orthology

Genes annotated directly (2):
- Surf4 (surfeit 4): enables, ISO
- Tex261 (testis expressed 261): enables, IEA; IBA
